GO term: phosphatidylinositol-3-phosphate biosynthetic process
Species: Danio rerio
Database: Gene Ontology annotations
Description: The chemical reactions and pathways resulting in the formation of phosphatidylinositol-3-phosphate, a phosphatidylinositol monophosphate carrying the phosphate group at the 3-position.
Identifier: GO:0036092
Synonyms: phosphatidylinositol-3-phosphate anabolism; phosphatidylinositol-3-phosphate biosynthesis; phosphatidylinositol-3-phosphate formation; phosphatidylinositol-3-phosphate synthesis; PI(3)P biosynthesis; PtdIns3P biosynthesis
Parent terms: is a phosphatidylinositol phosphate biosynthetic process
Aspect: biological process
Evidence codes: IBA biological aspect of ancestor; IEA electronic annotation

Genes annotated directly: involved in, IBA (5):
pik3cg, pik3ca, pik3cb, uvrag, si:rp71-17i16.5

Genes annotated directly: involved in, IEA (9):
fig4a, inpp4aa, inpp4ab, inpp4b, pik3c2a, pik3c2b, pik3c2g, pik3c3, zgc:158659
